GO term: ATPase-coupled intramembrane lipid carrier activity
Species: Drosophila melanogaster
Database: Gene Ontology annotations
Description: Catalysis of the movement of lipids from one membrane leaflet to the other, driven by ATP hydrolysis. This includes flippases and floppases.
Identifier: GO:0140326
Parent terms: is a intramembrane lipid carrier activity; is a ATP-dependent activity
Child terms with annotated genes: flippase activity (2); floppase activity (2)
Aspect: molecular function
Evidence codes: IBA biological aspect of ancestor; IEA electronic annotation; IGI genetic interaction; ISS sequence or structural similarity

Genes annotated directly (6):
- ATP8B (ATPase 8B): enables, IEA; IBA; ISS PMID:21134888
- ATP8A (ATPase 8A): enables, IEA; IBA; ISS PMID:21134888
- CG33298 (uncharacterized protein): enables, IGI with Osbp (part of trans-Golgi network membrane organization) PMID:22234859; IEA; IBA; ISS PMID:21134888
- CG4301 (uncharacterized protein): enables, IEA; IBA; ISS PMID:21134888
- CG9981 (uncharacterized protein): enables, IEA; IBA; ISS PMID:21134888
- CG31729 (uncharacterized protein): enables, IEA; IBA; ISS PMID:21134888

Further genes annotated to more specific terms (1):
CG3149
